Organism: Rattus norvegicus
Source: Rat Genome Database disease ontology annotations
Evidence codes: ISO sequence orthology

Genes annotated directly (1):
- Echs1 (enoyl-CoA hydratase, short chain 1): ISO from ClinVar PMID:25741868

Disease: hemidystonia
A multifocal dystonia that involves the arm and leg on the same side of the body.
Identifier: DOID:0050846
Parent terms: is a multifocal dystonia
